Gene set: GOMF_2_OXOGLUTARATE_DEPENDENT_DIOXYGENASE_ACTIVITY
Species: Homo sapiens
Database: MSigDB 2026.2.Hs, GO molecular function
Description: 2-oxoglutarate-dependent dioxygenase activity
Exact source: GO:0016706

Members (68):
- ALKBH1 (alkB homolog 1, histone H2A dioxygenase)
- ALKBH2 (alkB homolog 2, alpha-ketoglutarate dependent dioxygenase)
- ALKBH3 (alkB homolog 3, alpha-ketoglutarate dependent dioxygenase)
- ALKBH4 (alkB homolog 4, lysine demethylase)
- ALKBH5 (alkB homolog 5, RNA demethylase)
- ALKBH6 (alkB homolog 6, nucleotide demethylase)
- ALKBH7 (alkB homolog 7, RNA demethylase)
- ALKBH8 (alkB homolog 8, tRNA methyltransferase)
- ASPH (aspartate beta-hydroxylase)
- BBOX1 (gamma-butyrobetaine hydroxylase 1)
- EGLN1 (egl-9 family hypoxia inducible factor 1)
- EGLN2 (egl-9 family hypoxia inducible factor 2)
- EGLN3 (egl-9 family hypoxia inducible factor 3)
- FTO (FTO alpha-ketoglutarate dependent dioxygenase)
- HIF1AN (hypoxia inducible factor 1 subunit alpha inhibitor)
- HR (HR lysine demethylase and nuclear receptor corepressor)
- HSPBAP1 (HSPB1 associated protein 1)
- JMJD4 (jumonji domain containing 4)
- JMJD6 (jumonji domain containing 6, arginine demethylase and lysine hydroxylase)
- JMJD7 (jumonji domain containing 7)
- KDM1A (lysine demethylase 1A)
- KDM2A (lysine demethylase 2A)
- KDM2B (lysine demethylase 2B)
- KDM3A (lysine demethylase 3A)
- KDM3B (lysine demethylase 3B)
- KDM4A (lysine demethylase 4A)
- KDM4B (lysine demethylase 4B)
- KDM4C (lysine demethylase 4C)
- KDM4D (lysine demethylase 4D)
- KDM4E (lysine demethylase 4E)
- KDM4F (lysine demethylase 4F (putative))
- KDM5A (lysine demethylase 5A)
- KDM5B (lysine demethylase 5B)
- KDM5C (lysine demethylase 5C)
- KDM5D (lysine demethylase 5D)
- KDM6A (lysine demethylase 6A)
- KDM6B (lysine demethylase 6B)
- KDM7A (lysine demethylase 7A)
- KDM8 (lysine demethylase 8 (putative))
- METTL3 (methyltransferase 3, N6-adenosine-methyltransferase complex catalytic subunit)
- METTL4 (methyltransferase 4, N6-adenosine)
- OGFOD1 (2-oxoglutarate and iron dependent oxygenase domain containing 1)
- P3H1 (prolyl 3-hydroxylase 1)
- P3H2 (prolyl 3-hydroxylase 2)
- P3H3 (prolyl 3-hydroxylase 3)
- P4HA1 (prolyl 4-hydroxylase subunit alpha 1)
- P4HA2 (prolyl 4-hydroxylase subunit alpha 2)
- P4HA3 (prolyl 4-hydroxylase subunit alpha 3)
- P4HB (prolyl 4-hydroxylase subunit beta)
- P4HTM (prolyl 4-hydroxylase, transmembrane)
- PHF2 (PHD finger protein 2)
- PHF8 (PHD finger protein 8)
- PHYH (phytanoyl-CoA 2-hydroxylase)
- PHYHD1 (phytanoyl-CoA dioxygenase domain containing 1)
- PLOD1 (procollagen-lysine,2-oxoglutarate 5-dioxygenase 1)
- PLOD2 (procollagen-lysine,2-oxoglutarate 5-dioxygenase 2)
- PLOD3 (procollagen-lysine,2-oxoglutarate 5-dioxygenase 3)
- RAD23A (RAD23 nucleotide excision repair protein A)
- RAD23B (RAD23 nucleotide excision repair protein B)
- RIOX1 (ribosomal oxygenase 1)
- RIOX2 (ribosomal oxygenase 2)
- RSBN1 (round spermatid basic protein 1)
- TET1 (tet methylcytosine dioxygenase 1)
- TET2 (tet methylcytosine dioxygenase 2)
- TET3 (tet methylcytosine dioxygenase 3)
- TMLHE (trimethyllysine hydroxylase, epsilon)
- TYW5 (tRNA-yW synthesizing protein 5)
- UTY (ubiquitously transcribed tetratricopeptide repeat containing, Y-linked)
